microRNA set: Muscle Smooth Vascular
Species: Rattus norvegicus
Database: miEAA, miRWalk Organs mature

microRNAs (6):
- rno-miR-145-5p
- rno-miR-221-3p
- rno-miR-31a-5p
- rno-miR-208a-3p
- rno-miR-21-5p
- rno-miR-222-3p
